Organism: Mus musculus
Source: DoRothEA, low-confidence levels D and E
Confidence scale: A (highest, curated) to E (lowest, predicted from motifs or co-expression)

Confidence E, positive mode of regulation (737):
1110004F10Rik, 1110059G10Rik, 2700049A03Rik, Abi2, Actr3, Acvr1, Adam10, Adgrl2, Aebp2, Aftph, Aida, Ak3, Akap11, Akt3, Alms1, Ankib1, Ano6, Aplp2, Appbp2, Appl1, Arb2a, Arhgap5, Arhgef12, Arid1b, Arid4b,
Arih1, Arl13b, Arl14ep, Arl6ip5, Armc1, Armcx3, Arpc4, Arsk, Ash1l, Asph, Asxl2, Atad1, Ate1, Atf2, Atf7, Atf7ip, Atg5, Atm, Atp11b, Atp11c, Atp2c1, Atp7a, Atrx, Atxn1, Azin1,
B230219D22Rik, Bace1, Baz2b, Bbs7, Bhlhb9, Bicral, Birc6, Bloc1s6, Bltp1, Bmi1, Bmpr1a, Bmpr2, Bptf, Brd10, Brd3, Brd7, Brwd1, Cacna2d1, Camsap2, Cand1, Cap2, Capn7, Caprin1, Casd1, Casp8ap2,
Cbl, Ccni, Ccp110, Ccpg1, Ccser2, Cd164, Cd302, Cdc42bpa, Cdc73, Cdk14, Cds2, Cep120, Cep68, Cep97, Cers2, Cfap418, Cfap97, Cfl2, Cggbp1, Chd6, Chic1, Chm, Chmp3, Chmp5, Churc1,
Clasp1, Clasp2, Clock, Cnot4, Cnot6l, Cnot7, Cntln, Cog5, Cops2, Cpne3, Cpq, Cpsf2, Crebl2, Csde1, Csnk1g3, Ctdspl2, Ctnnb1, Cwc27, Cwf19l2, Cyld, Cyp2u1, D16Ertd472e, Daam1, Dars1, Dcaf5,
Dcbld2, Dcp1a, Ddhd1, Ddx6, Decr2, Dennd4a, Dennd4c, Dennd5b, Dhx40, Diaph2, Dixdc1, Dmd, Dmxl1, Dnajb14, Dnajc13, Dock7, Dpp8, Dpy19l4, Dpyd, Dst, Dstyk, Dusp19, Dym, Dync1i2, Dync2h1,
Dyrk1a, Dzip3, Ebag9, Eea1, Efcab14, Efr3a, Ehbp1, Eid1, Eif2ak2, Eif4a2, Eif4e3, Eif6, Emsy, Enah, Enox2, Enpp4, Eps15, Erbin, Erc1, Esrra, Evc, Evi5, Exd2, Exoc4, Exoc5,
Fam120c, Fam13b, Fam13c, Fam168a, Fam169a, Fam20b, Fam8a1, Fbxl17, Fbxl4, Fbxl7, Fbxo11, Fbxo28, Fbxo30, Fbxo34, Fbxw11, Fchsd2, Fem1b, Fer, Fmr1, Fndc3a, Foxn3, Fryl, Fto, Fut8, Fxr1,
Fyco1, Fyttd1, Fzd3, G3bp2, Gab1, Gcc2, Get1, Glg1, Gna13, Gnb4, Gng12, Golim4, Golm2, Gopc, Gtf2a1, Gtf2i, Gulp1, H2az2, Hacd4, Hace1, Hbp1, Hbs1l, Helz, Herc1, Herc3,
Hibadh, Hint3, Hltf, Hmg20a, Hnrnpll, Hp1bp3, Ice2, Ids, Ifih1, Ift38, Il6st, Inpp4a, Ipo5, Ipp, Iqgap1, Itch, Itfg1, Itgav, Itpa, Itpr1, Itpr2, Itsn1, Jak1, Jam3, Jazf1,
Jmy, Kansl1l, Kat2b, Kat7, Katnal1, Kctd12, Kctd18, Kidins220, Kif13a, Kif16b, Kif2a, Kif3a, Kif5b, Klf12, Klhl13, Klhl20, Klhl7, Klhl8, Klhl9, Kmt2a, Kmt2c, Kmt2e, Ktn1, L3mbtl3, Lancl1,
Laptm4a, Lats1, Lca5, Leprot, Leprotl1, Lims1, Lix1l, Lmbr1, Lmbrd1, Lnpep, Lpgat1, Lpp, Lrch1, Lrch2, Lrch3, Lrp12, Lrp6, Lrrk2, Lsm14a, Ltn1, Lyrm7, Lzic, Lztfl1, Macf1, Magee1,
Magi3, Maml2, Man1a2, Man2a1, Map4k3, Map9, Marf1, Mat2b, Mbd5, Mbnl1, Mbnl2, Mbtps1, Mbtps2, Mcfd2, Med21, Mff, Mib1, Mid2, Mier1, Miga1, Mindy2, Mipol1, Mitf, Mkln1, Mllt10,
Mllt3, Morf4l1, Mpdz, Mr1, Mrps12, Msi2, Mtdh, Mtm1, Mtmr2, Mtpn, Mycbp2, Myef2, Myo5a, Myo9a, Naa30, Nadk2, Nap1l1, Nbas, Nbea, Nbeal1, Nbr1, Nckap1, Ncoa1, Ncoa2, Ncor1,
Ndfip1, Nectin3, Nedd1, Nedd4, Nek1, Nek4, Nek7, Nek9, Nexmif, Nf1, Nfat5, Nfatc3, Nfia, Ngrn, Nin, Nipbl, Nkiras1, Nlgn1, Notch2, Nptn, Nr3c1, Nr3c2, Nsd3, Nt5c, Nt5c2,
Nucks1, Nudt9, Nxpe3, Ociad1, Ogfrl1, Osbpl8, Osgin2, Otub1, Oxr1, Pabpc5, Paip1, Paip2, Parp11, Parp4, Pbrm1, Pbx1, Pbx3, Pcdhb5, Pcdhb7, Pcdhb9, Pcdhgb5, Pcdhgb7, Pcgf5, Pcm1, Pcmtd1,
Pcnp, Pcnx1, Pcyox1, Pds5a, Pds5b, Peg10, Peg3, Pex16, Pfkm, Pgr, Phc3, Phf10, Phf2, Phf20, Phf21a, Phf3, Phf6, Phip, Pigk, Pik3c2a, Pik3ca, Pik3cb, Pik3r4, Pip4p2, Pja2,
Pla2g12a, Plcl1, Plekha3, Plekha5, Plekhm3, Plscr4, Pm20d2, Poc1b, Poglut3, Pola1, Polk, Polr2m, Ppig, Ppp1r12a, Ppp1r9a, Ppp2r3a, Ppp2r5c, Ppp2r5e, Ppp3cb, Ppp4c, Ppt1, Prepl, Prkaa2, Prkacb, Prkar1a,
Prkd3, Prkg1, Prnp, Prpf40a, Prr22, Prrg1, Prune1, Psip1, Ptar1, Ptbp3, Ptges2, Ptk2, Ptpn13, Ptprk, Pum1, Pum2, Pura, Purb, Pxk, Pygo1, Qki, R3hdm1, Rab11fip2, Rab12, Rab23,
Rab30, Rab3gap1, Rab3gap2, Rab6a, Rab8b, Rabgap1, Rad21, Rap1a, Rasa1, Rb1, Rbbp4, Rbbp9, Rbfox2, Rbl2, Rbm18, Rbm41, Rbm43, Rbpj, Rbsn, Rc3h2, Rdx, Reck, Reep3, Reep5, Rfc1,
Rfx5, Rgs7bp, Rhbdd1, Rhot1, Rlim, Rnasel, Rnf11, Rnf150, Rnf169, Rnf180, Rnf38, Ro60, Robo1, Rock1, Rprd1a, Rprd2, Rps6kc1, Rrm2b, Rsbn1l, Rsf1, Rsph3a, Rsph3b, Rsrc1, Rybp, Ryk,
Samd8, Samtor, Sav1, Sbf2, Scamp1, Scaper, Scrn1, Sec62, Sec63, Secisbp2l, Selenop, Septin7, Serinc1, Serinc3, Sesn3, Setbp1, Setd2, Setd7, Sgcb, Sgce, Sgms1, Sgtb, Sh3bgrl, Sh3d19, Sh3glb1,
Shprh, Sirt1, Skap2, Skic3, Slain1, Slain2, Slc25a12, Slc30a9, Slc39a10, Slc9a6, Slmap, Smad2, Smad4, Smad5, Smarca1, Smarca2, Smchd1, Smurf2, Snapc3, Snx18, Snx2, Snx27, Socs5, Sos1, Sos2,
Sp4, Spart, Spin1, Spopl, Srpk2, Ssbp2, Ssu72, St13, Stag1, Stag2, Stau2, Stk3, Strn, Stt3b, Stx17, Stxbp4, Syde2, Synj2bp, Tab2, Tab3, Taf3, Taf9b, Taok1, Taok3, Tasor,
Tbc1d19, Tbc1d5, Tbc1d8b, Tcaf1, Tcea1, Tceal8, Tcf12, Tcf4, Tcf7l2, Tcp11l1, Terf1, Terf2ip, Tfdp2, Tgoln1, Tjp1, Tlcd4, Tlk1, Tmcc1, Tmed8, Tmem106b, Tmem123, Tmem170b, Tmem184c, Tmem230, Tmem245,
Tmem59, Tmlhe, Tmod2, Tmod3, Tmx4, Tnks, Tnpo1, Togaram1, Topors, Tor1aip1, Traf6, Trappc11, Trim23, Trim44, Trip11, Triqk, Trmt1l, Trp53bp1, Trps1, Tshz1, Tspyl4, Ttbk2, Ttc21b, Ttc28, Ttc33,
Ttf1, Tut4, Twsg1, Tyw3, Ube2e1, Ube2h, Ube2q2, Ube3a, Ubr1, Ubr3, Ubxn7, Ufl1, Ulk2, Umad1, Upf2, Uri1, Uso1, Usp13, Usp25, Usp34, Usp37, Usp47, Usp8, Utrn, Uvrag,
Vezf1, Vgll4, Vps13b, Vps13c, Vps37a, Vps41, Vwa8, Wac, Wapl, Wasl, Wdfy3, Wdr44, Wdr47, Wdr48, Wdr7, Wipf1, Wls, Wnk1, Wwc2, Wwtr1, Xpo7, Yap1, Yipf6, Ylpm1, Ypel5,
Zbtb10, Zbtb38, Zbtb4, Zbtb41, Zbtb44, Zc2hc1a, Zc3h12b, Zc3h13, Zcchc2, Zcwpw2, Zdbf2, Zdhhc15, Zdhhc2, Zeb1, Zfhx3, Zfp1, Zfp148, Zfp24, Zfp260, Zfp277, Zfp354c, Zfp518b, Zfp609, Zfp639, Zfp644,
Zfp664, Zfp74, Zfp827, Zfp90, Zfr, Zfyve9, Zhx1, Zmat3, Zmym4, Zmynd11, Zranb1, Zyg11b

Transcription factor: Bbx (bobby sox HMG box containing)
